# HOMEZ (homeobox and leucine zipper encoding)

Organism: Homo sapiens
Source: ChEA3, ARCHS4 co-expression library
Content: the 300 genes whose expression follows the factor's most closely across public RNA-seq samples

Co-expressed genes (300):
ZNF121, YPEL5P2, TRAV36DV7, RPL41P1, DYNC2I1, BICRA, CASP10, STYXL1, RDH14, SLC25A1P3, TRBV24-1, ATF4P1, ATF4P2, TMSB4XP8, UFSP1, PCSK4, TXNDC2, SIN3A, LINC00680, SPATA31F1, PRM3, GTF2IP12, KIF2B, TMEM191C, NPIPB4,
FAM187B, SPATA31A1, BOLA2P3, SPATA31D5P, GARIN6, GARIN3, TBC1D28, TBC1D3P2, TRIM42, SPATA31D1, GARIN5B, SRRM5, PRR30, GTF2IP20, GOLGA6B, MC5R, CFAP144P1, RNF151, SIGMAR1, GARIN1B, GOLGA6L7, GIGYF2, HOMER2P2, SPATA31C2, ACTL7B,
SPATA3, SPATA31A3, SPATA31C1, ADAM6, CABS1, ACTRT2, DUSP21, PRM2, AKAP4, GOLGA6L2, GOLGA2P6, TBC1D3G, TPPP2, GOLGA6L10, DNAJB8, GOLGA6L22, SPPL2C, CCDC54, HOMER2P1, UBQLN3, ZNF280B, H1-7, NUDT19, SPATA31D3, GOLGA6L3P,
TNP1, ODF1, UBL4B, SPATA31F2P, TMCO5B, GOLGA6D, RPL36A, TSSK2, NSUN4, TMPRSS4, SPANXN5, TBC1D3F, GARIN2, B3GALNT1P1, ST6GALNAC2, TBC1D3B, ZMYND15, CCDC185, ISG20L2, FAM186A, PPP1R2C, SMCP, LMNTD2, RPL36AP43, CCDC188,
FNDC8, RPL13, GOLGA6L5P, SPATA32, UBQLNL, TBC1D26, CCDC63, ACSBG2, STPG3, BPIFA3, GOLGA6L6, DNAAF3, NKAPP1, PXMP4, OR2H1, SPATA31A5, GARIN4, ARID3A, SPATA31E1, NUP210P1, ABHD1, TBC1D3P1, RPS15AP38, EVX2, MROH5,
S1PR2, RPL36AP51, PPDPF, RPS8, OR7E156P, VN1R32P, SSX11P, LNPK, PRM1, LELP1, SPTAN1, PROCA1, EIF1AXP2, NPIPB6, SLFNL1, ZNF646, GTSF1L, SPZ1, TCP11, FSCB, ST3GAL2, TSLIG3C, OR7E104P, LRRC37A6P, GNG8,
CSTL1, ACTRT1, CST8, CLK2P1, HLA-F, GPR157, CTAGE1, SHROOM4, DUOX1, THY1, CCDC196, LRRIQ4, NDUFV3, HCAR1, IQANK1, RPS18, TSSK6, HMGB4, PTP4A1P5, MEIOC, RPL36AP13, RPL37A, ZNF506, CIMIP4, ZCCHC13,
PGK2, EFCAB13, MAP1A, PRSS37, TMC4, KIF1A, MAVS, RNASEH1P2, GABBR1, MARCHF10, TSSK1B, FAIM2, CYP2C61P, MYH7B, LPIN1, MS4A14, SPATC1, CC2D1B, ZNF891, FAM238B, BICDL1, AP1M1, ELOA2, ANKRD20A7P, LRRC37A9P,
TMEM191A, BNIP3P38, RPL37P6, OAZ3, TPRG1, POLR1HASP, FAM161A, SPATA31A6, LENG9, ZDHHC19, DTD2, UIMC1, ETNK2, SCLY, KIF5A, LRTM3, RACK1, SUN5, GOLGA6L4, OR7H1P, DNM1, ACTL9, TSSK4, LRRC37A3, TTLL6,
PHYHIP, KCNJ9, PFN3, KRCC1, GOLGA6L17P, ZNF217, CHMP1AP1, TPPP, SESN1, CNTNAP1, NRARP, TRBJ2-2, FUNDC2P2, SPN, NCS1, TBC1D3I, GOLGA6C, VRK3, CABYR, ZNF101, KCNA2, RASGRP3, HYKK, AK5, ZC3H10,
PAGE3, PDSS1P2, SNCB, NRXN2, DRICH1, FDPSP8, SPACA6, NUGGC, CLIC4, GOLGA8F, CAPZA3, RPL13AP20, TTLL8, MPRIP, RPL41P5, C5AR2, MSH5, COQ4, RGS22, DNAJC4, CALR3, TBX1, RNASE11, HPCAL4, PACSIN1,
RPLP0P2, FBXO39, NOA1, GBGT1, XPNPEP3, SMKR1, CA5A, CCDC27, MROH7, RPS15A, RPS19P1, GOLGA8K, HES2, RBFOX1, TMEM106A, ZNF235, TEKT5, POU2AF1, STAP2, FNDC11, DKK3, EGFL8, SGPP2, TPD52L3, LST1
